Organism: Bos taurus
Source: Gene Ontology annotations
Aspect: biological process
Evidence codes: IEA electronic annotation

Genes annotated directly (2):
- DKK3 (dickkopf WNT signaling pathway inhibitor 3): involved in, IEA
- BMP5 (bone morphogenetic protein 5): involved in, IEA

GO term: negative regulation of aldosterone biosynthetic process
Any process that stops, prevents, or reduces the frequency, rate or extent of the chemical reactions and pathways resulting in the formation of aldosterone.
Identifier: GO:0032348
Synonyms: down regulation of aldosterone biosynthetic process; down-regulation of aldosterone biosynthetic process; downregulation of aldosterone biosynthetic process
Parent terms: is a regulation of aldosterone biosynthetic process; is a negative regulation of steroid hormone biosynthetic process; is a negative regulation of alcohol biosynthetic process
Regulates: negatively regulates aldosterone biosynthetic process
